Organism: Mus musculus
Source: Alliance of Genome Resources disease annotations
Evidence codes: IEA electronic annotation; TAS traceable author statement

Associated genes (1):
- Dhdds (dehydrodolichyl diphosphate synthase): implicated via orthology, IEA based on DHDDS (Hsa), Dhdds (Dme) | implicated, TAS (Dhdds<tm1.1Sjpi>) PMID:32245241

Disease: retinitis pigmentosa 59
A retinitis pigmentosa that has material basis in mutation in the DHDDS gene on chromosome 1p36.11.
Identifier: DOID:0110352
Synonyms: retinitis pigmentosa type 59; RP59
Parent terms: is a autosomal recessive disease; is a retinitis pigmentosa
